Set: obesity; asthma
Species: Homo sapiens
Database: Harmonizome dataset GAD Gene-Disease Associations
Description: disease cluster belonging to disease group metabolic (Genetic Association Database)
Set type: disease
Association: gene-disease associations curated from genetic association studies
Measurement: genetic association by data aggregation from genome-wide association and other genetic association studies

Genes (39):
- ACE (angiotensin I converting enzyme)
- ACP1 (acid phosphatase 1)
- ADRA1B (adrenoceptor alpha 1B)
- ADRB2 (adrenoceptor beta 2)
- BCDIN3D (BCDIN3 domain containing RNA methyltransferase)
- CHST8 (carbohydrate sulfotransferase 8)
- CTNNBL1 (catenin beta like 1)
- DENND1B (DENN domain containing 1B)
- DPP10 (dipeptidyl peptidase like 10)
- ETV5 (ETS variant transcription factor 5)
- FTO (FTO alpha-ketoglutarate dependent dioxygenase)
- GBE1 (1,4-alpha-glucan branching enzyme 1)
- GNPDA2 (glucosamine-6-phosphate deaminase 2)
- GSDMB (gasdermin B)
- IL18R1 (interleukin 18 receptor 1)
- IL1R1 (interleukin 1 receptor type 1)
- IL33 (interleukin 33)
- IL33R (interleukin 33 receptor)
- INSIG2 (insulin induced gene 2)
- MC4R (melanocortin 4 receptor)
- MTCH2 (mitochondrial carrier 2)
- MYB (MYB proto-oncogene, transcription factor)
- NEGR1 (neuronal growth regulator 1)
- ORMDL3 (ORMDL sphingolipid biosynthesis regulator 3)
- PDE4D (phosphodiesterase 4D)
- PRKCA (protein kinase C alpha)
- PRNP (prion protein (Kanno blood group))
- PTPRD (protein tyrosine phosphatase receptor type D)
- RASAL2 (RAS protein activator like 2)
- ROBO1 (roundabout guidance receptor 1)
- SEC16B (SEC16 homolog B, endoplasmic reticulum export factor)
- SH2B1 (SH2B adaptor protein 1)
- STK33 (serine/threonine kinase 33)
- TLE4 (TLE family member 4, transcriptional corepressor)
- TMEM18 (transmembrane protein 18)
- TNF (tumor necrosis factor)
- TRA2B (transformer 2 beta homolog)
- TSLP (thymic stromal lymphopoietin)
- VDR (vitamin D receptor)
